Organism: Escherichia coli K-12
Source: Gene Ontology annotations
Aspect: molecular function
Evidence codes: IBA biological aspect of ancestor

Genes annotated directly (2):
- yfcF (glutathione S-transferase YfcF): enables, IBA
- yibF (glutathione transferase-like protein YibF): enables, IBA

GO term: maleylacetoacetate isomerase activity
Catalysis of the reaction: 4-maleylacetoacetate = 4-fumarylacetoacetate.
Identifier: GO:0016034
Parent terms: is a cis-trans isomerase activity
